Organism: Homo sapiens
Source: DISEASES (Jensen lab), knowledge channel; confidence from 1 to 5

Genes annotated directly (2):
- EXT1 (exostosin glycosyltransferase 1): confidence 5, MedlinePlus | confidence 4, UniProtKB-KW
- EXT2 (exostosin glycosyltransferase 2): confidence 5, MedlinePlus | confidence 4, UniProtKB-KW

Genes annotated directly: confidence 5, MedlinePlus (6):
SQSTM1, TNFRSF11B, ZNF687, TNFRSF11A, SOST, PFN1

Term: ICD10:M89
